Organism: Homo sapiens
Source: Harmonizome dataset GeneSigDB Published Gene Signatures
Set type: PubMedID
Association: gene-PubMedID associations by PubMedID of publication reporting gene signature
Measurement: association by data aggregation

Genes (209):
PKD2, CCN2, HNRNPA1, PAK2, NTM, SOCS5, RPL35A, CDK16, KHDRBS1, SLC2A3, ANKH, E2F1, PLXNC1, MAPKAPK2, COL6A3, NEK7, RGS2, TRAF3IP2, TCF4, SEPTIN7, EPOR, CHRNA3, MORF4L1, APPL1, ATR,
PRKAB1, EDNRA, IDE, COPS2, SHOX2, PCDH17, RPS25, PTPN11, GRK5, THBS2, EPRS1, E2F4, TMEM97, ARFRP1, PRKD1, MTA1, DLG3, PKP3, RABGGTB, NFYC, ELK3, SNX24, DPYSL3, TWIST1, TNS1,
SNX2, GNG11, TLR4, CCND3, RGS3, ADAM12, SHANK2, MATN3, PDGFB, SFPQ, TAF1, DRD5, MET, SMARCA5, DNM3, STAT2, PICALM, RPL34, SNX3, IPO8, PRPF4, MAPK10, RND3, CD40, IVNS1ABP,
RIN2, PSEN1, CDC42SE1, MAP4K5, SLC3A1, VEZF1, HTRA1, PRKAR1A, GTF2I, PPM1D, FUT5, GNRH1, RPL24, DCAF7, ANXA2, EIF3I, SMAD2, PDLIM7, PIK3R2, IGFBP7, CRK, PPFIBP1, CIT, ADRM1, ESM1,
SMARCA2, RPL31, CASK, ITGB3BP, MAPRE1, SPHAR, IQGAP1, MAP2K3, RANBP9, PTPN1, SRSF9, CLSTN1, SECISBP2L, FICD, NBAS, DAG1, NDN, CYTL1, HOXC6, ROR2, FOXO1, TAPBP, MRPS18A, FOS, CCNT1,
RPN2, RPL36, MARCKSL1, PDE4B, ID4, GNG12, PARD6A, FGFR1, RPS9, BMP2K, RBBP4, CLK1, COL5A3, PRP4K, LAMB1, ZFPM2, NOLC1, PDLIM2, PARD3, HNRNPR, ARL2BP, CMC4, SPOCK1, SRRM1, RPL26P30,
NEDD9, RIN3, PRPF18, COL2A1, OR3A2, FERMT2, VAMP4, CUL5, NR2F1, LGALS3BP, SOCS1, MED7, MPP2, NAA38, CCNT2, CDC40, NCAM1, LAMC1, SRPX, DHX15, MAPK9, ATP13A3, GRK2, CDH6, PAK4,
RBL2, RGS4, LIPT1, HEXA, RGS16, POSTN, WIF1, COL10A1, OGFR, PDGFRA, KIR2DL4, TRPA1, MCC, TXNIP, MAP2K2, SLC24A3, PRKACG, CDH5, AEBP1, RCC1, CASP8AP2, CDC42BPA, RNF19A, NCF4, SMARCC1,
MRPL33, THOC1, AFDN, TGFB1I1, DARS1, NFKB1, PIK3R4, TRPC1, SRSF11

Set: 17894856-SuppList4
Study: PMID:17894856
Link: http://genesigdb.org/genesigdb/signaturedetail.jsp?signatureId=17894856-SuppList4
